ocular hypotension
Rattus norvegicus, Alliance of Genome Resources disease annotations

Abnormally low intraocular pressure often related to chronic inflammation (uveitis).

Identifier: DOID:790
Synonyms: hypotony of eye; ocular hypotony
Parent terms: is a eye disease
Evidence codes: IMP mutant phenotype

Associated genes (1):
- Ace (angiotensin I converting enzyme): implicated, IMP PMID:24583339
